Organism: Aspergillus nidulans FGSC A4
Source: Gene Ontology annotations
Aspect: molecular function
Evidence codes: IEA electronic annotation

Genes annotated directly (1):
- ANIA_03003 (putative endosome-associated ubiquitin isopeptidase (AmsH)): enables, IEA

GO term: K63-linked polyubiquitin modification-dependent protein binding
Binding to a protein upon poly-ubiquitination formed by linkages between lysine residues at position 63 in the target protein.
Identifier: GO:0070530
Parent terms: is a polyubiquitin modification-dependent protein binding
